Organism: Schizosaccharomyces pombe
Source: Gene Ontology annotations
Aspect: molecular function
Evidence codes: IEA electronic annotation

Genes annotated directly (1):
- cgs2: enables, IEA

GO term: 3',5'-cyclic-nucleotide phosphodiesterase activity
Catalysis of the reaction: a nucleoside 3',5'-cyclic phosphate + H2O = a nucleoside 5'-phosphate.
Identifier: GO:0004114
Synonyms: 3',5' cyclic-nucleotide phosphodiesterase activity
Parent terms: is a cyclic-nucleotide phosphodiesterase activity
Child terms with annotated genes: 3',5'-cyclic-AMP phosphodiesterase activity (1); 3',5'-cyclic-GMP phosphodiesterase activity (1)
